# cell adhesion molecule binding

Organism: Candida tropicalis MYA-3404
Source: Gene Ontology annotations
Aspect: molecular function
Evidence codes: IEA electronic annotation

Binding to a cell adhesion molecule.

Genes annotated directly: enables, IEA (4):
- XOG1 (glucan 1,3-beta-glucosidase)
- INT1 (Int1p)
- CTRG_00478 (uncharacterized protein)
- CTRG_02074 (uncharacterized protein)

Further genes annotated to more specific terms (1):
PRA1

Identifier: GO:0050839
Synonyms: CAM binding
Parent terms: is a protein binding
Child terms with annotated genes: integrin binding (1)
